Organism: Arabidopsis thaliana
Source: Gene Ontology annotations
Aspect: biological process
Evidence codes: IGI genetic interaction; IMP mutant phenotype; ISS sequence or structural similarity

Genes annotated directly (4):
- AT3G01310 (Phosphoglycerate mutase-like family protein): involved in, IMP PMID:17077148
- AT5G15070 (Phosphoglycerate mutase-like family protein): involved in, ISS PMID:17077148
- LIL3:1 (Chlorophyll A-B binding family protein): acts upstream of or within, IGI with LIL3:2 PMID:20823244
- LIL3:2 (Chlorophyll A-B binding family protein): acts upstream of or within, IGI with LIL3:1 PMID:20823244

GO term: positive regulation of vitamin E biosynthetic process
Any process that activates or increases the frequency, rate or extent of vitamin E biosynthetic process.
Identifier: GO:1904966
Synonyms: positive regulation of tocopherol biosynthesis; positive regulation of tocopherol biosynthetic process; positive regulation of vitamin E anabolism; positive regulation of vitamin E biosynthesis; positive regulation of vitamin E formation; positive regulation of vitamin E synthesis
Parent terms: is a positive regulation of biosynthetic process; is a positive regulation of vitamin metabolic process; is a regulation of vitamin E biosynthetic process
Regulates: positively regulates vitamin E biosynthetic process
